# LINC00628 (long independently transcribed non-coding RNA 628)

Organism: Homo sapiens
Source: LncTarD

Positively regulated targets (3):
- BCL2 (BCL2 apoptosis regulator): Osteosarcoma, PI3K/AKT signaling pathway(+);cell proliferation(+);cell invasion(+);cell migration(+);apoptosis process(-); PMID 30280767
- p-PI3K: Osteosarcoma, PI3K/AKT signaling pathway(+);cell proliferation(+);cell invasion(+);cell migration(+);apoptosis process(-); PMID 30280767
- p-Akt: Osteosarcoma, PI3K/AKT signaling pathway(+);cell proliferation(+);cell invasion(+);cell migration(+);apoptosis process(-); PMID 30280767
